Gene-disease associations from all sources, text mining included, DisGeNET
Organism: Homo sapiens
Each line gives the genes, then the name.

TPCN2 -> Skin-Hair-Eye Pigmentation, Variation In, 10
TYRP1 -> Skin-Hair-Eye Pigmentation, Variation In, 11
SLC24A5 -> Skin-Hair-Eye Pigmentation, Variation In, 4
IRF4 -> Skin-Hair-Eye Pigmentation, Variation In, 8
FECH -> Skin-ache syndrome
MKI67, OA3, PGR, WT1, MIB1 -> Skull Base Meningioma
ALB, FGF23 -> Skull Base Neoplasms
TRIO, ADNP -> Slanting of the palpebral fissure
BCHE -> Sleep Apnea, Mixed Central and Obstructive
AANAT, CRY1, NFIL3, RORC, BHLHE40 -> Sleep Disorders, Circadian Rhythm
RAI1 -> Sleep Disorders, Extrinsic
PTGS1 -> Sleep Fragmentation
ADORA2A, GABRB3, LMX1B, MEIS1 -> Sleep Initiation Dysfunction
CSNK2A1, CDC42EP3, CSMD1, SLC26A7, RBFOX3 -> Sleep Onset Latency
HCRT, IL1B, NOS1, SOD2 -> Sleep attack
IL1B, IL13, TNF, LRRK2 -> Sleep onset Insomnia
REM1 -> Sleep-Related Painful Erections
PHOX2B, ASCL1, TLX3 -> Sleep-related respiratory failure
RAI1 -> Sleep-wake inversion
DNM2, PMP22, MTMR14 -> Sleepy facial expression
KIF22 -> Slender distal phalanx of finger
FIG4, ATP6V0A2, VAC14 -> Slender long bones with narrow diaphyses
IHH, KIF22, SCARF2 -> Slender metacarpals
ERCC8, ERCC6, RECQL4, NALCN -> Slender nose
KIF22 -> Slender proximal phalanx of finger
RAB3GAP2 -> Slender ulna
IL2 -> Slight temperature
LAMB2, PRPS1, TULP1, COLQ -> Slow pupillary light response
CDH5, CTNNB1, JUP -> Slow-Flow Phenomenon
TRPS1 -> Slow-growing nails
ARHGEF10 -> Slowed Nerve Conduction Velocity, Autosomal Dominant
CACNA1C, GBA, MAPT -> Slowed horizontal saccades
MAPT, PODXL, SPG7, SYNJ1, DNAJC6 -> Slowed slurred speech
GCG, HLA-DRB1, ABCC8, RBM45 -> Slowly progressive insulin dependent diabetes
CSF3, SIRT6 -> Sluggishness
BMPR1A, SMAD4 -> Smad4-Related Juvenile Polyposis
CASP8AP2 -> Small Intestinal Lymphoma
IL1B, IL10, MEFV, NLRP3 -> Small Intestinal Mucositis
CCKBR, GAST -> Small Intestinal Neuroendocrine Carcinoma
CDKN1B, CHGA -> Small Intestinal Neuroendocrine Neoplasm
